Organism: Homo sapiens
Source: DisGeNET, curated associations
Class: Disease or Syndrome

Associated genes (6):
- TPP1 (tripeptidyl peptidase 1): score 0.70; CTD; 2 papers
- CLN3 (CLN3 lysosomal/endosomal transmembrane protein, battenin): score 0.70; CTD; 0 papers
- CLN6 (CLN6 transmembrane ER protein): score 0.70; CTD; 1 papers
- ATP13A2 (ATPase cation transporting 13A2): score 0.40; CTD; 2 papers
- KCTD7 (potassium channel tetramerization domain containing 7): score 0.35; GENOMICS_ENGLAND; 1 papers
- ARSG (arylsulfatase G): score 0.31; GENOMICS_ENGLAND; 1 papers

Disease: Neuronal Ceroid-Lipofuscinoses
UMLS: C0027877
